Organism: Danio rerio
Source: Gene Ontology annotations
Aspect: cellular component
Further genes annotated only to more specific terms: 712
Evidence codes: IEA electronic annotation

Genes annotated directly (1):
- pld1a (phospholipase D1a): located in, IEA

GO term: organelle subcompartment
A compartment that consists of a lumen and an enclosing membrane, and is part of an organelle.
Identifier: GO:0031984
Synonyms: suborganelle compartment
Parent terms: is a cellular anatomical structure; part of membrane-bounded organelle; part of intracellular organelle
Child terms with annotated genes: Golgi apparatus subcompartment (141); endoplasmic reticulum subcompartment (583)
